# NFKBIZ (NFKB inhibitor zeta)

Organism: Homo sapiens
Source: TFLink, small-scale evidence

Targets (2):
- DEFB4A;DEFB4B: inferred by curator [TRRUST]; PMID 18362142, 29087512
- IL6 (interleukin 6): inferred by curator [IntAct_via_DoRothEA]; PMID 24234451, 26226212
